ubiquitin recycling
Gallus gallus, Gene Ontology annotations

Any process involved in the maintenance of an internal steady state of ubiquitin monomers and free ubiquitin chains at the level of the cell by recycling ubiquitin from proteasome-bound ubiquitinated intermediates.

Identifier: GO:0010992
Parent terms: is a cellular homeostasis
Child terms with annotated genes: free ubiquitin chain polymerization (3)
Aspect: biological process
Evidence codes: IEA electronic annotation

Genes annotated directly (2):
- IDE (insulin degrading enzyme): involved in, IEA
- VPS54 (VPS54 subunit of GARP complex): involved in, IEA

Further genes annotated to more specific terms (3):
PARK2 TRIM32 UBE2K
